# colobomatous optic disc-macular atrophy-chorioretinopathy syndrome

Organism: Homo sapiens
Source: GenCC gene-disease validity submissions

Genes (1):
- SIX6 (SIX homeobox 6): limited (autosomal recessive, Ambry Genetics); strong (autosomal recessive, Labcorp Genetics (formerly Invitae)) PMID:21228153 PMID:23167593; supportive (autosomal recessive, Orphanet) PMID:23167593 PMID:24702266; strong (autosomal recessive, PanelApp Australia) PMID:23167593 PMID:24702266; 2 more

Identifier: MONDO:0008927
